positive regulation of JNK cascade
Xenopus laevis, Gene Ontology annotations

Any process that activates or increases the frequency, rate or extent of signal transduction mediated by the JNK cascade.

Identifier: GO:0046330
Synonyms: up regulation of JNK cascade; up-regulation of JNK cascade; upregulation of JNK cascade
Parent terms: is a positive regulation of MAPK cascade; is a regulation of JNK cascade
Regulates: positively regulates JNK cascade
Aspect: biological process
Evidence codes: IDA direct assay; IEA electronic annotation; IMP mutant phenotype; ISS sequence or structural similarity

Genes annotated directly (4):
- wnt11.S (Wnt family member 11 S homeolog): acts upstream of or within, IMP PMID:15708567
- mak.L (male germ cell associated kinase L homeolog): acts upstream of or within, IMP PMID:16790480
- map3k10.L (mitogen-activated protein kinase kinase kinase 10 L homeolog): acts upstream of or within, IDA PMID:12591241; IDA PMID:12753919
- wnt11b.L (wingless-type MMTV integration site family, member 11B L homeolog): acts upstream of or within, IDA PMID:12167861

Genes annotated directly: acts upstream of or within, ISS (4):
taok1.S, taok1.L, sh3rf1.S, axin1.L

Genes annotated directly: acts upstream of or within, IEA (11):
eda2r.L edar.L edar.S ern1.L ern1.S ern2.L ern2.S tlr3.L tnfrsf19.L tnfrsf19.S traf4.L
